PRKCI (protein kinase C iota)
Homo sapiens, KEA3, PIPs library

Content: binding partners predicted by PIPs

Interacting proteins (106):
CALM2, STK24, FRS3, HSPA8, KRT1, GIT2, PLEKHA5, RGS2, CASP8, CDC42, FGFR1, MARK2, PLCB1, CCND1, RHOQ, AKT2, MAPK1, MARK4, CAMK2A, PSMA4, RGS16, CAMK1, PTGIR, NPPC, SF1,
BRAF, UBAP2, PRKCZ, EGFR, BCAR1, NTRK1, SERBP1, RAF1, PARD6A, WWC2, CBX3, PARD3, PARD6G, RNPS1, SGK3, PLCB3, PRKCG, EPRS1, NRAS, TGFBR1, PRKCE, CHUK, YWHAH, DYRK3, COPE,
IKBKB, CCND2, CDK12, CASP9, GAPDH, NCF2, HLA-C, CDK5, ARAF, JAK2, NHERF2, PSMA6, CASP3, SMAD3, ITGB7, NPR3, GRIN1, GRB2, RELB, CDK13, PDLIM5, AQP2, YWHAZ, BCL2L1, AKT1,
RAC1, SH3BP5, ASB12, FBXO4, MAPK3, RASGRF1, CD44, MAP2K2, SGK2, PTPN23, DSTN, ADCY6, SMARCA5, GSK3A, DPP8, RCC1, GABRR1, SNCA, CDC23, RPS6KB2, RAP1B, DUSP3, TJP2, TEC, CRIP2,
PSMA7, NTRK2, PARD6B, PPP1R12C, RELA, RAC2
